PLEKHB1 (Homo sapiens): relations recorded in MSigDB transcription factor motif sets

PLEKHB1 has its expression controlled by GATA1; HSF1; IRF1; MAZ; SP1; TCF3.